GO term: T-helper 1 cell differentiation
Species: Rattus norvegicus
Database: Gene Ontology annotations
Description: The process in which a relatively unspecialized T cell acquires the specialized features of a T-helper 1 (Th1) cell. A Th1 cell is a CD4-positive, alpha-beta T cell that has the phenotype T-bet-positive and produces interferon-gamma.
Identifier: GO:0045063
Parent terms: is a alpha-beta T cell activation involved in immune response; is a T cell differentiation involved in immune response; is a T-helper cell differentiation; part of T-helper 1 type immune response
Child terms with annotated genes: T-helper 1 cell lineage commitment (5)
Aspect: biological process
Evidence codes: IEA electronic annotation; ISO sequence orthology; ISS sequence or structural similarity

Genes annotated directly (6):
- Il10 (interleukin 10): involved in, IEA; ISO
- Il18r1 (interleukin 18 receptor 1): acts upstream of or within, ISO
- Nfkbiz (NFKB inhibitor zeta): involved in, IEA; ISO
- Relb (RELB proto-oncogene, NF-kB subunit): acts upstream of or within, ISO
- Sema4a (semaphorin 4A): involved in, IEA; ISO
- Tmem98 (transmembrane protein 98): involved in, ISS; IEA; ISO

Genes annotated directly: involved in, ISO (5):
Cracr2a, Hmgb1, Lef1, Stat1, Stat4

Further genes annotated to more specific terms (5):
- Il4 (interleukin 4)
- Mtor (mechanistic target of rapamycin kinase)
- Spn (sialophorin)
- Stat6 (signal transducer and activator of transcription 6)
- Tbx21 (T-box transcription factor 21)
